# PMC5351668 F6

Organism: Homo sapiens
Source: Enrichr library PFOCR Pathways 2023
Set type: genes read from a pathway figure of a published paper
Resource: https://pfocr.wikipathways.org/

Genes (13):
- C3 (complement C3)
- C4A (complement C4A (Chido/Rodgers blood group))
- C4B (complement C4B (Chido/Rodgers blood group))
- C5 (complement C5)
- CFI (complement factor I)
- F10 (coagulation factor X)
- KL (klotho)
- LYN (LYN proto-oncogene, Src family tyrosine kinase)
- PLAT (plasminogen activator, tissue type)
- PROC (protein C, inactivator of coagulation factors Va and VIIIa)
- PROCR (protein C receptor)
- TCN1 (transcobalamin 1)
- VTN (vitronectin)

Study: PMC5351668
